palmoplantar keratoderma-esophageal carcinoma syndrome
Caenorhabditis elegans, Alliance of Genome Resources disease annotations

A syndrome characterized by palmoplantar keratoderma and esophageal cancer that has material basis in heterozygous mutation in the RHBDF2 gene on chromosome 17q25.1.

Identifier: DOID:0111506
Synonyms: Bennion-Patterson syndrome; Howell Evans syndrome; keratosis palmaris et plantaris with esophageal cancer; keratosis palmoplantaris-esophageal carcinoma syndrome; keratosis palmoplantaris with esophageal cancer; palmoplantar hyperkeratosis-esophageal carcinoma syndrome
Parent terms: is a autosomal dominant disease; is a syndrome; is a palmoplantar keratosis; is a esophageal cancer
Evidence codes: IEA electronic annotation

Associated genes (2):
- rom-3 (Peptidase S54 rhomboid domain-containing protein): implicated via orthology, IEA based on RHBDF2 (Hsa), Rhbdf2 (Mmu)
- rom-4 (Peptidase S54 rhomboid domain-containing protein;Rhomboid-like protein): implicated via orthology, IEA based on RHBDF2 (Hsa), Rhbdf2 (Mmu)
